GO term: negative regulation of skeletal muscle hypertrophy
Species: Gallus gallus
Database: Gene Ontology annotations
Description: Any process that stops, prevents or reduces the frequency, rate or extent of skeletal muscle hypertrophy.
Identifier: GO:1904205
Synonyms: down regulation of skeletal muscle hypertrophy; down-regulation of skeletal muscle hypertrophy; downregulation of skeletal muscle hypertrophy
Parent terms: is a negative regulation of muscle hypertrophy; is a negative regulation of muscle adaptation; is a regulation of skeletal muscle hypertrophy
Regulates: negatively regulates skeletal muscle hypertrophy
Aspect: biological process
Evidence codes: IEA electronic annotation

Genes annotated directly (1):
- IGFBP5 (insulin like growth factor binding protein 5): involved in, IEA
